Gene set: Kaposiform Hemangioendothelioma
Species: Homo sapiens
Database: Harmonizome dataset DisGeNET Gene-Disease Associations
Link: https://www.disgenet.org/browser/0/1/0/C1367420
Set type: disease
Association: gene-disease associations curated from genetic association studies
Measurement: genetic association by data aggregation from genome-wide association and other genetic association studies

Genes (11):
- ANGPT1 (angiopoietin 1)
- EFS (embryonal Fyn-associated substrate)
- GNA14 (G protein subunit alpha 14)
- PROX1 (prospero homeobox 1)
- GNAQ (G protein subunit alpha q)
- FOXA2 (forkhead box A2)
- SHH (sonic hedgehog signaling molecule)
- VEGFC (vascular endothelial growth factor C)
- GLI2 (GLI family zinc finger 2)
- MTOR (mechanistic target of rapamycin kinase)
- ANGPT2 (angiopoietin 2)
